# microvillus

Organism: Xenopus laevis
Source: Gene Ontology annotations
Aspect: cellular component
Evidence codes: IEA electronic annotation; ISS sequence or structural similarity

Thin cylindrical membrane-covered projections on the surface of an animal cell containing a core bundle of actin filaments. Present in especially large numbers on the absorptive surface of intestinal cells.

Genes annotated directly (1):
- spef1.S (sperm flagellar 1 S homeolog): located in, ISS

Genes annotated directly: located in, IEA (10):
cd44.L, cd44.S, myo6.L, myo6.S, myo7a.L, nherf1.L, nherf1.S, ush1c.S, vil1.L, vil1.S

Further genes annotated to more specific terms (4):
prom1.L, prom2.L, slc7a11.L, slc7a11.S

Identifier: GO:0005902
Parent terms: is a actin-based cell projection
Child terms with annotated genes: microvillus membrane (4)
